PTGIR (Homo sapiens): relations recorded in MSigDB transcription factor motif sets

PTGIR has its expression controlled by CEBPB; CEBPD; ETS2; GATA3; HMGA1; REPIN1; SPI1; TCF3; TFAP2A.